Organism: Homo sapiens
Source: DoRothEA, low-confidence levels D and E
Confidence scale: A (highest, curated) to E (lowest, predicted from motifs or co-expression)

Confidence D, negative mode of regulation (1):
HTR1A

Confidence D, positive mode of regulation (147):
AAK1, AC006486.10, AC007192.4, AC074391.1, AC084082.3, AC096574.4, AC144831.1, ACTR1A, ALOXE3, ANKRD9, APOLD1, ARHGAP17, ARID1A, ARL15, ATG4B, ATP5MF, BCAT2, BRSK1, C17orf67, C19orf81, C1QTNF6, CAMTA1, CAND1, CCT7, CENPBD2P,
CENPO, CITED2, CNOT1, CREB1, CRYZL1, DAZAP2, DCAF11, DLG4, DPP9, EGR2, EIF4G3, ENSA, ERCC6L2-AS1, EXTL3, FAF2, FAM117A, FAM168A, FBXL19, FHIT, FIS1, GARNL3, GATA2, GCLC, GDF5, GON4L,
GPBP1L1, GPR137, GRK1, GRK6, GSK3B, HBP1, HJV, HMGN4, HNRNPR, HNRNPUL1, IFRD1, IFT140, ING3, INPP5B, IRF2BP1, IZUMO1, JADE1, KDM2B, KHDRBS1, KHK, LINC01012, LINC01556, LINC01962, LINC02145, MAF1,
MARK2, MBOAT7, MCAT, MED12, MGRN1, MIR17HG, MIR4521, MNT, MTA2, NEAT1, NECTIN2, NFATC2IP, NUCB1, PDIA4, PER1, PIK3R2, PLXDC1, PNPLA6, POLR3E, PPP1R12C, PPP6R3, PROSER3, PRPF31, PRRC2A, PTCD1,
PTRHD1, RAC3, RFK, RFX2, RGL2, RN7SK, RNASE4, RNU5A-1, RPS19BP1, SDCCAG8, SERPINB1, SLC25A35, SLC35F2, SNRPD3, SP4, SPATC1L, SPATS2, SPTAN1, SRRM2, SS18, STIL, STK35, SYT11, TARBP2, TBCB,
TMBIM6, TMEM167B, TMEM80, TP53RK, TPT1, TRIM41, TRIM45, UBC, UBE2M, WAC, WEE1, YBX1, ZBTB33, ZC3H12C, ZC3H4, ZHX3, ZNF184, ZNF227, ZNF280D, ZNF518A, ZNF687, ZNF821

Transcription factor: DEAF1 (DEAF1 transcription factor)
